Organism: Drosophila melanogaster
Source: FlyBase gene groups

Members (2):
- CG5757 (uncharacterized protein)
- Cmpk (Cytidine/uridine monophosphate kinase 1)

Gene group: Deoxynucleoside monophosphate kinases (DNMK)
Identifier: FBgg0002155
Parent terms: subgroup of Nucleobase-containing compound kinases (NUBCK)
